Disease: alcoholic hepatitis
Species: Xenopus laevis
Database: Alliance of Genome Resources disease annotations
Description: INFLAMMATION of the LIVER due to ALCOHOL ABUSE. It is characterized by NECROSIS of HEPATOCYTES, infiltration by NEUTROPHILS, and deposit of MALLORY BODIES. Depending on its severity, the inflammatory lesion may be reversible or progress to LIVER CIRRHOSIS.
Identifier: DOID:12351
Synonyms: acute alcoholic hepatitis; acute alcoholic liver disease; chronic alcoholic hepatitis
Parent terms: is a alcohol-associated liver disease; is a hepatitis
Evidence codes: IEA electronic annotation

Associated genes (18):
- agt.L (angiotensinogen L homeolog): marker via orthology, IEA based on AGT (Hsa)
- agt.S (angiotensinogen S homeolog): marker via orthology, IEA based on AGT (Hsa)
- ahr.L (aryl hydrocarbon receptor L homeolog): marker via orthology, IEA based on AHR (Hsa)
- ahr.S (aryl hydrocarbon receptor S homeolog): marker via orthology, IEA based on AHR (Hsa)
- akt1.L (AKT serine/threonine kinase 1 L homeolog): marker via orthology, IEA based on AKT1 (Hsa)
- akt1.S (AKT serine/threonine kinase 1 S homeolog): marker via orthology, IEA based on AKT1 (Hsa)
- alb.L (albumin L homeolog): marker via orthology, IEA based on ALB (Hsa)
- alb.S (albumin S homeolog): marker via orthology, IEA based on ALB (Hsa)
- col1a1.L (collagen, type I, alpha 1 L homeolog): marker via orthology, IEA based on COL1A1 (Hsa)
- col1a1.S (collagen, type I, alpha 1 S homeolog): marker via orthology, IEA based on COL1A1 (Hsa)
- ddr1.L (discoidin domain receptor tyrosine kinase 1 L homeolog): marker via orthology, IEA based on DDR1 (Hsa)
- ddr1.S (discoidin domain receptor tyrosine kinase 1 S homeolog): marker via orthology, IEA based on DDR1 (Hsa)
- il18.L (interleukin 18 gene 1 L homeolog): marker via orthology, IEA based on IL18 (Hsa)
- il18.S (interleukin 18 gene 1 S homeolog): marker via orthology, IEA based on IL18 (Hsa)
- nqo1.L (NAD(P)H dehydrogenase, quinone 1 L homeolog): marker via orthology, IEA based on NQO1 (Hsa)
- sell.L (selectin L L homeolog): marker via orthology, IEA based on SELL (Hsa)
- sell.S (selectin L S homeolog): marker via orthology, IEA based on SELL (Hsa)
- vwf.L (von Willebrand factor L homeolog): implicated via orthology, IEA based on VWF (Hsa) | marker via orthology, IEA based on VWF (Hsa)
